Organism: Saccharomyces cerevisiae S288C
Source: Gene Ontology annotations
Aspect: biological process
Evidence codes: IBA biological aspect of ancestor; IMP mutant phenotype

Genes annotated directly (8):
- CTI6 (Cti6p): involved in, IMP PMID:16286008; IBA
- DEP1 (Rpd3L histone deacetylase complex subunit DEP1): involved in, IMP PMID:16286008
- PHO23 (Pho23p): involved in, IMP PMID:16286008
- RPD3 (histone deacetylase RPD3): involved in, IMP PMID:10082585; IMP PMID:10388812; IMP PMID:10512855
- RXT2 (Rxt2p): involved in, IMP PMID:16286008
- SAP30 (Sap30p): involved in, IMP PMID:10082585; IMP PMID:10388812; IMP PMID:16286008
- SDS3 (Sds3p): involved in, IMP PMID:16286008
- SIN3 (transcriptional regulator SIN3): involved in, IMP PMID:10082585; IMP PMID:10388812

GO term: negative regulation of rDNA heterochromatin formation
Any process that decreases the rate, frequency, or extent of ribosomal DNA heterochromatin formation.
Identifier: GO:0061188
Synonyms: negative regulation of ribosomal DNA heterochromatin assembly; negative regulation of ribosomal DNA heterochromatin formation
Parent terms: is a negative regulation of heterochromatin formation; is a regulation of rDNA heterochromatin formation
Regulates: negatively regulates rDNA heterochromatin formation
